MFSD11 (Homo sapiens): relations recorded in curated interaction databases

MFSD11 interacts with AGPAT2 (BioGRID) [PMID 33961781]; APEX1 (BioGRID) [PMID 28986522]; CHCHD6 (BioGRID) [PMID 33961781]; CREB3 (BioGRID) [PMID 21516116]; FXYD3 (IntAct/BioGRID) [PMID 32296183]; GJA8 (IntAct/BioGRID) [PMID 32296183]; GJB3 (IntAct/BioGRID) [PMID 32296183]; HARS2 (BioGRID) [PMID 33961781]; LAYN (IntAct/BioGRID) [PMID 32296183]; PIK3IP1 (IntAct/BioGRID) [PMID 32296183]; PVR (IntAct/BioGRID) [PMID 32296183]; RHOA (BioGRID) [PMID 33961781]; SLC25A19 (BioGRID) [PMID 33961781]; SMAP2 (IntAct/BioGRID) [PMID 28514442]; TMCO1 (BioGRID) [PMID 33961781]; TMEM41B (BioGRID) [PMID 33961781]; TRIM25 (BioGRID) [PMID 29117863]; TUBB1 (IntAct/BioGRID) [PMID 28514442, 33961781]; UBE2Q1 (IntAct/BioGRID) [PMID 28514442, 33961781]; YIPF3 (BioGRID) [PMID 33961781]; YIPF5 (BioGRID) [PMID 33961781].